lipid homeostasis
Candida albicans SC5314, Gene Ontology annotations

Any process involved in the maintenance of an internal steady state of lipid within an organism or cell.

Identifier: GO:0055088
Parent terms: is a chemical homeostasis
Child terms with annotated genes: phospholipid homeostasis (4); sterol homeostasis (1); intracellular sphingolipid homeostasis (2)
Aspect: biological process
Evidence codes: IBA biological aspect of ancestor; IMP mutant phenotype

Genes annotated directly (5):
- NUS1: acts upstream of or within, IMP PMID:38874344
- QDR1 (multidrug transporter): acts upstream of or within, IMP PMID:24621232
- QDR2 (Qdr2p): acts upstream of or within, IMP PMID:24621232
- QDR3 (Qdr3p): acts upstream of or within, IMP PMID:24621232
- RER2 (ditrans,polycis-polyprenyl diphosphate synthase): acts upstream of or within, IMP PMID:38874344

Genes annotated directly: involved in, IBA (7):
MCP1, C3_03130C_A, CAALFM_C600490WA, CAALFM_C208690CA, CAALFM_C704090CA, CAALFM_C501490CA, CAALFM_C103490WA

Further genes annotated to more specific terms (7):
POP2, CAALFM_C500330CA, CAALFM_C200870WA, CCR4, CAALFM_C105160CA, ORM1, CRG1
